Phenotype: decreased thigmotaxis
Species: Rattus norvegicus
Database: Rat Genome Database, Mammalian Phenotype annotations
Description: less than average preference for staying at the perimeter walls of an open area or in an enclosed versus exposed area; may be used as an indicator of increased anxiety response
Identifier: MP:0020870
Parent terms: is a decreased anxiety-related response

Genes whose perturbation gives this phenotype (2):
- Fmr1 (fragile X messenger ribonucleoprotein 1): PMID:36581671
- Shank2 (SH3 and multiple ankyrin repeat domains 2): PMID:29970986
